GO term: cardiac conduction
Species: Homo sapiens
Database: Gene Ontology annotations
Description: Transfer of an organized electrical impulse across the heart to coordinate the contraction of cardiac muscles. The process begins with generation of an action potential (in the sinoatrial node (SA) in humans) and ends with a change in the rate, frequency, or extent of the contraction of the heart muscles.
Identifier: GO:0061337
Parent terms: is a regulation of heart contraction
Child terms with annotated genes: cell communication involved in cardiac conduction (41); regulation of heart rate by cardiac conduction (42); regulation of the force of heart contraction by cardiac conduction (1)
Aspect: biological process
Evidence codes: IBA biological aspect of ancestor; IEA electronic annotation; IMP mutant phenotype; ISS sequence or structural similarity

Genes annotated directly (9):
- SCN2B (sodium voltage-gated channel beta subunit 2): involved in, IBA
- ABCC9 (ATP binding cassette subfamily C member 9): involved in, IMP PMID:24439875
- TMEM65 (transmembrane protein 65): involved in, ISS; IEA
- CACNA1C (calcium voltage-gated channel subunit alpha1 C): involved in, IMP PMID:24728418
- KCNQ1 (potassium voltage-gated channel subfamily Q member 1): involved in, IEA
- SPTBN4 (spectrin beta, non-erythrocytic 4): acts upstream of or within, ISS
- SLC4A3 (solute carrier family 4 member 3): acts upstream of or within, IMP PMID:29167417
- SCN1B (sodium voltage-gated channel beta subunit 1): involved in, ISS; IEA
- SCN4B (sodium voltage-gated channel beta subunit 4): involved in, IBA

Further genes annotated to more specific terms (56):
ATP1A3, RYR2, SLC9A1, ATP1A2, DSG2, GJD3, PKP2, DSP, KCNA5, KCNE2, CXADR, ATP1B2, KCNH6, HCN3, KCNE1, SLC8A1, AKAP9, CACNB2, ATP1B1, KCNE5, GJA1, SCN5A, YWHAE, BIN1, ATP1A1,
CAMK2D, TBX5, KCNJ5, GJA5, KCNJ3, TNNI3K, PRKACA, KCND3, KCNE4, SCN10A, ACE, KCNH2, CACNA1G, TRPM4, CACNA1D, KCNE3, KCNN2, CTNNA3, HCN1, HCN4, SCN3B, KCNJ2, CACNA2D1, ISL1, DSC2,
CASQ2, SRC, JUP, GJC1, ANK2, CAV1
